resistance to chemicals: decreased (N,N''-sulfonyldiurea)
Saccharomyces cerevisiae S288C, Saccharomyces Genome Database phenotype annotations

Parent terms: is a resistance to chemicals: decreased

Genes whose perturbation gives this phenotype (1):
- SSY5 (Ssy5p): reduction of function, classical genetics PMID:9483800
